# FAM118A

Organism: Homo sapiens
Source: miEAA, miRTarBase mature

microRNAs (72):
hsa-miR-8052, hsa-miR-4668-5p, hsa-miR-23b-5p, hsa-miR-6732-3p, hsa-miR-365a-5p, hsa-miR-6808-5p, hsa-miR-1915-3p, hsa-miR-7845-5p, hsa-miR-6506-5p, hsa-miR-6893-5p, hsa-miR-6747-3p, hsa-miR-6727-3p, hsa-miR-548s, hsa-miR-365b-5p, hsa-miR-4768-3p, hsa-miR-4475, hsa-miR-122-5p, hsa-miR-1976, hsa-miR-4726-3p, hsa-miR-4421, hsa-miR-3190-5p, hsa-miR-6807-5p, hsa-miR-4314, hsa-miR-26b-5p, hsa-miR-593-3p,
hsa-miR-10b-5p, hsa-miR-3937, hsa-miR-5699-3p, hsa-miR-3929, hsa-miR-3926, hsa-miR-4722-3p, hsa-miR-6895-3p, hsa-miR-4646-5p, hsa-miR-940, hsa-miR-4676-5p, hsa-miR-204-3p, hsa-miR-485-5p, hsa-miR-6778-3p, hsa-miR-7160-5p, hsa-miR-6840-3p, hsa-miR-10a-5p, hsa-miR-4649-3p, hsa-miR-6818-3p, hsa-miR-4786-5p, hsa-miR-4662a-5p, hsa-miR-4279, hsa-miR-6884-5p, hsa-miR-3192-5p, hsa-miR-3163, hsa-miR-548c-3p,
hsa-miR-3126-3p, hsa-miR-619-5p, hsa-miR-1298-3p, hsa-miR-1827, hsa-miR-3614-5p, hsa-miR-23a-5p, hsa-miR-361-3p, hsa-miR-498-5p, hsa-miR-6849-3p, hsa-miR-575, hsa-miR-339-5p, hsa-miR-6858-3p, hsa-miR-34b-3p, hsa-miR-1225-3p, hsa-miR-4478, hsa-miR-4722-5p, hsa-miR-378a-3p, hsa-miR-1233-3p, hsa-miR-6500-3p, hsa-miR-4684-5p, hsa-miR-6764-5p, hsa-miR-3199
